Organism: Mus musculus
Source: miEAA, miRTarBase mature

microRNAs (8):
- mmu-miR-140-5p
- mmu-miR-149-5p
- mmu-miR-1941-5p
- mmu-miR-329-3p
- mmu-miR-362-3p
- mmu-miR-377-3p
- mmu-miR-692
- mmu-miR-876-3p

microRNA set: Plekha2
